microRNA set: WP453 Inflammatory Response Pathway
Species: Homo sapiens
Database: miEAA, miRWalk Pathways mature

microRNAs (56):
hsa-let-7a-5p hsa-let-7b-5p hsa-let-7d-5p hsa-let-7e-5p hsa-let-7g-5p hsa-miR-1-3p hsa-miR-10a-5p hsa-miR-10b-5p hsa-miR-122-5p hsa-miR-124-3p hsa-miR-125a-5p hsa-miR-132-3p hsa-miR-133a-3p hsa-miR-143-3p hsa-miR-146a-5p hsa-miR-148b-3p hsa-miR-155-5p hsa-miR-15a-5p hsa-miR-15b-5p hsa-miR-16-5p hsa-miR-17-5p hsa-miR-181c-5p hsa-miR-18a-5p hsa-miR-193b-3p hsa-miR-196b-5p
hsa-miR-199b-5p hsa-miR-19a-3p hsa-miR-200b-3p hsa-miR-200c-3p hsa-miR-205-5p hsa-miR-20a-5p hsa-miR-218-5p hsa-miR-224-5p hsa-miR-26b-5p hsa-miR-29a-3p hsa-miR-29b-3p hsa-miR-29c-3p hsa-miR-30a-3p hsa-miR-30a-5p hsa-miR-320a-3p hsa-miR-331-3p hsa-miR-335-5p hsa-miR-34a-5p hsa-miR-34b-3p hsa-miR-34c-5p hsa-miR-409-3p hsa-miR-454-5p hsa-miR-455-3p hsa-miR-484 hsa-miR-486-5p
hsa-miR-500a-3p hsa-miR-615-3p hsa-miR-7-5p hsa-miR-760 hsa-miR-92a-3p hsa-miR-98-5p
